Organism: Homo sapiens
Source: ChEA3 tissue library, heart
Content: genes co-expressed with the factor in samples of this tissue

Co-expressed genes (300):
ZNF791 ZNF235 CHM MYNN HELQ MORC3 TRAF6 PAPOLG LTN1 ZNF250 USP45 CRPPA DOP1A ZNF221 RELCH ZNF333 ZFP14 NEMP2 ASXL2 KRABD5 STRN3 ZNF790 TBC1D5 PPP4R1L TRAPPC8
ZNF2 RBBP5 ZNF879 TUBGCP5 CEP44 CEP83 RICTOR ZNF197 ZNF81 RAB33B DENND6A ZNF230 MKLN1 ZNF680 SOS1 ZNF426 MTMR12 GTPBP10 TDRD3 MAP4K3 TTC21B ZNF563 UBR2 ZNF586 MIA2
ZNF248 ZNF429 ITCH ZNF615 ZNF595 GRAMD4P3 ZNF224 DENND4C ZNF14 METTL15 MRPL42 ZNF461 ZNF45 ANKRD44 MYO9A PIBF1 ZNF234 CHUK ZNF844 ZNF721 DPH6 VCPIP1 ZNF487 TTC39C MIER3
BTBD8 THUMPD1 DNAJC24 ZNF684 TRIM23 FNIP1 ZNF599 CCT6B TBC1D23 ZFX CCDC90B INO80D DAAM1 ZFP1 CEP43 SRFBP1 WHAMM LEMD3 TRPM7 ZNF782 CDC27 SCAF11 ZNF284 GIGYF2 ZNF44
ZNF638 CEP85L ZFP82 IHO1 TCEANC MAP3K2 GDAP2 RFTN2 PLAG1 OXNAD1 ZNF283 TTC33 PPM1D CEP350 ZNF573 TAF2 THUMPD2 CDKL1 SCAPER PLEKHA3 HERC1 DCLRE1C CA6 ZFAND1 CCDC186
NEK1 SLC10A7 FAM114A2 PRMT9 ZNF510 ZNF780B RUFY2 FAM135A EFCAB13 EEA1 ZNF568 ZNF420 PUS10 KRABD4 IKZF2 HEATR5B LNPEP ZNF527 METTL14 FAM76B LNPK SOS2 FGD4 PIK3CA CTD-2192J16.17
ZMYM6 ZNF776 SCAND2P ZNF543 ZNF285 KLF12 TYW1 CDKL5 LMBR1 ZBTB8A APPBP2 ZNF326 ZFYVE16 CRNKL1 CNOT4 GPATCH2 XIAP ZNF37A MTHFD2P1 SLC25A16 UBR5 BKGD ZBTB10 BTBD7 ZNF226
SLC16A14 ZNF343 N4BP2L2 ZNF562 SLU7 APC ATRX ZNF540 RAPGEF6 SYDE2 GON4L ATAD2B PDS5B ABRAXAS1 ANKRD26 MFSD8 RP11-176H8.1 ZNF554 CNR2 SESTD1 ZNF546 ZNF354C KCNAB1 REV3L PABIR3
EML1 CEP112 ALS2 MED17 B3GALNT2 ZNF451 TMEM33 NAPG CD47 ZC3H8 ASH1L CTC-325H20.7 CEP70 ASCC1 MS4A10 WDR47 NUDT13 PAN3 IBTK RAPGEF2 LYSMD3 TBC1D31 ANKAR GDPGP1 MIA3
HLTF DHFR2 PIK3C3 PHC3 CCDC142 ARFGEF1 FAM204A ZNF233 ZNF781 SPRTN STAG1 RNGTT ZSCAN23 WDFY2 RSBN1 RP11-705C15.2 USP25 GABPB1 SPATA1 KLHL27 ZNF17 KATNAL1 CUL5 ZC3H12C UBR1
SNX13 HCFC2 SLC25A32 ANGEL2 COG8 ZBTB1 PTPRM DCAF1 POLK NPHP3 TBC1D32 EMSY CAMSAP2 ARID4A HYKK STK3 NEK10 ARB2A MTPAP SKIC3 ARL17B CCDC127 EIF1AX ZKSCAN5 PCDHB13
ODR4 ZNF431 ZNF181 USP8 ZFAND4 AGO3 AP5M1 DDX60L ZNF225 MCM9 LMBRD2 ZNF268 ZNF846 TENT2 QTMAN BIRC6 ELF2 CD3G MLH3 DLG2 TRNT1 ZBTB25 ZHX1 ESCO1 KRABD2

Transcription factor: ZNF570 (zinc finger protein 570)
